Organism: Homo sapiens
Source: ChEA3 tissue library, urinary
Content: genes co-expressed with the factor in samples of this tissue

Co-expressed genes (300):
SCIMP, ZNF19, C2orf92, ZNF765, FER1L5, RP11-680E19.1, RP11-849H4.2, TPTE2P2, PIGL, RP11-52B19.10, GTF2IP7, CHFR, ZNF969P, EFCAB11, ZNF891, TMEM191C, CROCCP3, BMS1P1, RP11-226E21.4, CARD14, AC025335.1, GPR37L1, ZNF383, SBF2, CA5B,
CTD-2026D20.3, DNAL1, FRRS1L, AC156455.2, ATP6AP1L, SIGLEC10, HMGN2P46, RP11-551L14.4, SMIM8, GUSBP2, P2RX7, ZNF605, PKD2L2, VENTX, SSTR2, CD33, SRARP, LILRA5, OAZ3, TIMM23B, ZNF583, RP3-449O17.1, POLR1HASP, ZNF154, SMIM31,
RSPH10B, RSU1P2, LRRD1, ZNF470, ZNF674, SLC71A3P, ZNF490, SUGT1, ZNF774, MTO1, FAM74A4, RAD9B, ZNF546, SLC25A45, SMG1P7, ZC3H6, UBE2Q2P1, TMEM236, CATSPERB, ZNF785, ZNF273, CTD-2554C21.2, LILRA2, SLC26A8, RP11-466F5.6,
SEPTIN7P2, ZNF549, DUSP19, DET1, NYAP2, OPRD1, SLC35A3, RP1-283E3.4, SVOP, ZNF793, IFT38, WHAMMP3, ZNF829, RP11-586D19.1, MPV17L, LRRC74BNL, RRN3P1, BCLAF3, SLC25A16, FBXO24, CCDC200, DMAC2L, SUZ12P1, CHST6, FAM153B,
LRIG2, TNFSF14, CCDC32, FAM221A, DFFB, RP11-646I6.3, ZNF548, ZC3H12B, ERVFRD-1, LINC00680, C10orf143, ZNF675, ACSL6, ZC3H10, PAAF1, TPTEP1, AC093642.5, ZNF570, XKR5, KCNMB1, C5AR2, RP11-286N22.8, ZBTB8B, TPH1, VDAC1P8,
ZNF566, A1BG, ZNF578, DNAAF1, FAM153CP, MOCS3, CH17-472G23.2, RP11-58E21.1, ZNF506, RNF103, LRCH3, SLC68A1, CHST12, MRPS31P5, C12orf76, RP11-252A24.2, TTC5, MAPKAPK5, KCNB1, TMEM231, ZNF382, AAMDC, GTF2IP12, SPN, PXMP4,
METTL6, FAM186A, DCDC1, SCAND2P, GOLGA8R, FSD2, UBOX5, ZNF286B, AC005154.7, PGA4, SHISAL2A, SLC25A51, CASP16P, DTWD1, F2RL3, OR7D2, LLNLF-187D8.1, SLC25A34, TCTN2, PDE11A, TRMT44, INPP5B, CTD-2206N4.4, AP4S1, LRP2BP,
HSD17B13, ZNF788P, KIAA1614, RP11-506B6.7, ADAMTS7P4, ZNF761, PGA3, ZNF431, XKR4, CLVS1, ATCAY, FBXO27, RBM48, ZKSCAN7, SSUH2, HERC2P4, AC007040.11, TEX13C, USP8, C2orf81, DNM1P51, RAD51D, ADGRD2, RP11-33B1.1, ZNF568,
THAP6, NKAP, LINC01347, XPNPEP3, BCAS4, DLEU1, HNRNPA1P54, SCAI, RPS6KA5, CFAP107, RP11-848P1.9, RP11-364B6.2, SLC50A1, KRT42P, ZBTB25, TMEM266, ZNF26, PIGB, ZNF726, TCEANC2, ZNF70, GPR82, FAM227A, PROX2, ZNF790,
KIAA2012, HINFP, ZNF347, SPP2, ZNF557, TAF8, VPS53, ZNF844, ARL17B, AGO3, CTD-3105H18.18, ZNF429, GPATCH2L, ORC4, TRIM52, CTD-3006G17.2, DRC8, ZNF483, ZNF813, HOATZ, CCR4, FBXO48, ABRAXAS1, ABCB9, ASB18,
PEX5L, BPIFB9P, ADRA1A, SUGT1P3, TNFRSF13C, CEP41, RP11-6B6.3, CTCFL, CFAP92, ZNF814, CEP43, KIR3DX1, RP11-504P24.3, CSPG4P12, MRLN, INSL6, RSPH10B2, SLC19A4P, TMEM161B, SPECC1L-ADORA2A, RASGRP3, ISLR2, RP11-526A4.1, WTIP, TLCD2,
AC105339.1, CTD-2245F17.3, TANGO2, CDC20B, CRX, CATSPER2, ZNF268, CTD-2521M24.4, SCLY, HAMP, LINC02210, SLC9A7, MKRN3, RP11-44F14.1, CSF2RA, ZNF283, ZNF264, SV2C, RSKR, MLIP, GTF2IRD2, SAG, ZNF766, AK9, SAR1B

Transcription factor: ZNF345 (zinc finger protein 345)
